Gene list: Sprengel Deformity
Species: Homo sapiens
Database: Harmonizome dataset DisGeNET Gene-Disease Associations
Link: https://www.disgenet.org/browser/0/1/0/C0152438
Set type: disease
Association: gene-disease associations curated from genetic association studies
Measurement: genetic association by data aggregation from genome-wide association and other genetic association studies

Genes (29):
BRAF, COL3A1, EFNB1, EMD, FHL1, GDF3, GDF6, HSPG2, LMNA, MEOX1, NPR2, PAX3, PTCH1, PTCH2, PTPN11, RAF1, RPL11, SEPTIN9, SF3B4, SUFU, SYNE1, SYNE2, TBX2, TBX3, TBX5,
THOC6, THRB, TMCO1, TMEM43
